Placode cell, Skin
Homo sapiens, CellMarker 2.0

Papers: Hair-bearing human skin generated entirely from pluripotent stem cells. Nature 2020 (PMID 32494013)
Tissue: Skin
Condition: normal

Marker genes (4):
- PAX3 (paired box 3): experiment (PMID 32494013)
- PAX6 (paired box 6): experiment (PMID 32494013)
- SIX1 (SIX homeobox 1): experiment (PMID 32494013)
- PAX8 (paired box 8): experiment (PMID 32494013)
